Organism: Homo sapiens
Source: ChEA3 tissue library, pancreas
Content: genes co-expressed with the factor in samples of this tissue

Co-expressed genes (300):
NAP1L5 NEXMIF KLHL28 WDR17 KCNH1 VLDLR NAPB PALM2AKAP2 NBEA RNF180 SNAP91 MARK1 NAP1L2 IGSF11 SLC16A12 GLRA1 KATNAL1 RFX6 DGKB PCDHA3 PHYHIPL CPEB3 SESN1 GALNT8 PDSS2
SUSD4 KLHL1 CCDC110 CDK5R1 KLHL32 SOBP AKTIP FRRS1L SEMA6D DUSP19 ELAVL4 RXRG TMEM108 ZNF721 HMGCLL1 PDE8B PGR ZNF568 PTPN3 CHIC1 CTD-2285G11.1 TMEM196 ZNF461 CTNNA2 ZHX1
ATRNL1 TTC23L ETFDH FSD1L SYT4 SMPDL3A CCDC172 TMEM232 UNC79 BCAS2P2 CYLD VAT1L PDE7B FUCA1 RP13-346H10.2 PTEN PCDH17 GNG2 DHFR2 GLRA3 SNX29 RALGAPA1 TMOD2 TCERG1L ZNF728
PEX5L CHN1 ZNF248 DLG2 MGAT4A FMN2 ADGRB3 TMX4 STPG2 PJA2 LINGO2 SLC4A10 KLHL8 APH1B TMEM200A TMCC3 ANO5 NALF1 KCNG3 KLHL27 SNAP25 ENPP2 CAB39L AF186192.5 MTMR9
CPEB4 ST13 TBC1D19 PFKFB2 ASAH2 SMAD9 ZNF626 HNRNPA1P7 MMAA LRRTM3 NRCAM GPR158 NAP1L3 HADH PLCXD3 NOL4 MEI4 STXBP5L TMEM178B ST8SIA3 SH3GL2 BHMT2 SCG3 SLC16A9 MTMR7
NUCB2 HTR1F MTUS2 NSF SLC5A4 CXCL2 RP5-1021I20.4 MYT1L DMGDH FOXO1 RCAN2 ESRRG LMBRD2 TRIQK RNF139 NLGN1 EBAG9 KIF5C KLHL42 DTWD2 INA SELE GAD2 TTC39B ZNF737
HOOK1 GNG4 HDAC1P2 PABPC1P4 BEND3P2 KCNB2 RABL3 MSTN CD200 BMP5 MYO3A PRDM5 TTC8 PON3 RCAN3 SYT13 TRAF6 ZDHHC2 FBXL3 SCAMP1 ACTG1P18 TSPAN2 COG2 DIRAS2 RORA
ZNF43 PTPN4 DNAJC6 AL356289.1 ERO1B RCBTB1 ZNF429 CTB-50E14.5 HIGD1AP14 MAP3K15 GALNT11 SCG2 RP3-509I19.1 RPL21P109 RHOQ EPB41L3 NCOA2 KCNMA1 TRPM3 CLCN4 FOXP2 AKAIN1 UNC13A RP11-760D2.4 RASGRF1
TMED11P AC002519.6 ADH5P3 CTD-2119L1.1 PPM1E KIF21A PIGPP2 RCOR3 ZNF736P6Y SLC4A8 RP11-182N22.7 HEPACAM2 ZFRP1 RP11-47G4.1 PIGPP3 PAK3 GPATCH11P1 ZNF33A RP11-101E19.8 RP11-10F11.2 RP5-1053E7.3 SLC25A15P2 SPHAR RP11-791G16.4 RP11-162I7.2
HCFC2 RP11-32B5.2 ELAPOR1 IL2 RPL21P47 TLK1P1 SUCO RP11-1082L8.1 RP11-58H15.3 RP11-57B24.2 RP11-629O4.1 DYNC1I1 ZNF735 FBXO8 POM121L14P PDE4DIP ACSM6 ZNF736P5Y SLC25A6P3 ZNF676 RPL23AP78 PRPH2 RP11-136C24.3 RALYL CNRIP1
RP5-837M10.1 RP11-293D9.2 RP11-341D18.6 AC013429.4 PTTG1P1 ACVR1C ENTPD3 RP11-361A23.2 KAT2B RP11-203L2.3 RPL21P129 RP11-136C24.1 EFCAB10 RP3-472M2.2 RPL29P33 CYYR1 RP11-225N10.3 CHCHD3P3 RP11-317B3.2 ZNF725P FCF1P5 CTD-2015H6.2 RP11-117N2.2 RPL21P43 FAM8A3P
RP1-319M7.2 H2BP1 PRUNE2 NIFKP2 OR10AE1P PCDHGC5 WI2-1896O14.1 RP11-813P10.2 TSPAN7 RNF19A LNPK RPL23AP50 CTB-88F18.2 SLC30A8 SNURF RNASE8 RP4-607J2.1 ZNF781 TPD52 RP11-175B9.3 AP5M1 SGCB RP11-959F10.5 UBE2CP1 RP11-62E14.2

Transcription factor: RORB (RAR related orphan receptor B)
